Organism: Mus musculus
Source: CellMarker 2.0
Tissue: Skin
Condition: Melanoma

Marker genes (9):
- Cd72 (CD72 antigen): experiment (PMID 33653716)
- Ms4a7 (membrane-spanning 4-domains, subfamily A, member 7): experiment (PMID 33653716)
- Sparc (secreted acidic cysteine rich glycoprotein): experiment (PMID 33653716)
- Cxcl14 (C-X-C motif chemokine ligand 14): experiment (PMID 33653716)
- Trem2 (triggering receptor expressed on myeloid cells 2): experiment (PMID 33653716)
- Apoe (apolipoprotein E): experiment (PMID 33653716)
- Serpin1: experiment (PMID 33653716)
- Cryab (crystallin, alpha B): experiment (PMID 33653716)
- Cpe (carboxypeptidase E): experiment (PMID 33653716)

Cell type: Tumor‐associated macrophage (TAM), Skin, Melanoma
Papers: Targeted Therapy Given after Anti-PD-1 Leads to Prolonged Responses in Mouse Melanoma Models through Sustained Antitumor Immunity. Cancer immunology research 2021 (PMID 33653716)
